Single cell expression cluster 56: Late spermatids - Spermiogenesis: Maturation
Homo sapiens, Human Protein Atlas

Genes (234):
SGCA, DPCD, PPP1R11, LIN28A, LYLDT1, HSPB9, BET1L, ODF2, GGTLC1, LSMEM2, ADRM1, NFILZ, ERI3, PDYN, ACTL7A, GPI, ELOB, TTLL13, WDR24, USP35, PAIP2, PIPOX, CEP20, TSGA13, IFT22,
KRTAP5-9, CDC34, SAXO4, TCP11, ADIG, ACTR8, PHF2, PRM3, HBZ, SPATA31A7, C11orf42, CABYR, RIBC1, CZIB, LRRC28, RANGRF, CXCL16, PRPH, OTUB2, NSMCE1, LPIN3, OR56A5, E2F2, C19orf44, FSCN3,
KLHDC3, PLAGL2, SUGP1, TCEA2, PEDS1-UBE2V1, YJEFN3, TEX46, ACTRT2, ZNF414, TEX22, GGN, SLC25A28, CBX2, SPEM1, GARIN1B, WBP1L, PSMD8, PFN3, RCC1, HK1, WFDC3, JMJD4, USE1, C9orf50, NELFE,
PRM2, TEX38, PIN1, LHX6, MRPS15, DUSP21, IL37, PPM1G, TSNAXIP1, DRC5, RAB11FIP4, DNAJB8, PCP2, ARPP19, WDR45B, CIB3, EDC3, STX8, TMEM186, BZW1, OPTN, PSORS1C1, ACP4, SPATA20, OR56A4,
KIF2C, GNG14, C16orf78, TUSC2, RIMBP3C, SH3RF2, CCDC188, HMOX2, AKAP4, P3R3URF, HEXIM2, CCDC57, GSTM3, PAPOLB, TMEM53, VAC14, BMP8A, DDI1, EIF3G, ISCU, RTN4RL1, TDRKH, C17orf107, RDM1, SMPD2,
GAPDHS, MARCHF10, ASB12, HABP4, ZNF518B, PGP, RSPH10B, KRT37, ARL9, ORMDL3, OXCT2, C5orf52, FIBP, UBE2J2, AC007325.4, PSMC5, RND2, C16orf90, CCDC9, ALKBH7, PGAM2, CKLF-CMTM1, TMEM120A, EMC9, ANAPC11,
MORN3, TSPAN16, GSG1, ANKRD63, GARIN5B, PIAS4, GUCA1ANB-GUCA1A, BRAP, GARIN6, KRTAP19-8, PRH1-PRR4, GPX4, PPP1R36, KRT74, LRRC74A, UQCC2, CCDC70, GTF2F1, METTL26, PDXK, DYNC2I2, OR13C5, EIF4H, ANKRD53, NDUFV3,
CFAP119, LRRC27, GARIN1A, MPC1L, MS4A14, AGBL5, TMEM191C, FAM187B, SPMAP2, STKLD1, OR51L1, TRBV10-3, KRTAP26-1, NAA40, C10orf53, IZUMO4, TMEM239, GGTLC2, LAS1L, SELENOV, NDUFA3, PAQR7, SLC36A3, TMCO5A, CCDC200,
PLAAT5, ARPIN, SNAPC3, CUL9, H2AL1Q, PSPN, AKAP14, SPATA31A6, DNAL4, C13orf46, TEX53, DRC1, OBSL1, CAPZB, FZR1, COIL, CYB5R2, ZP1, ZNF865, CAMLG, FAM120B, LOC730098, TMEM269, LSM14B, OR52L1,
DNAJC30, ENSG00000241690, MSTO1, AKAP1, CREB3, OSER1, TIMM50, CHRNE, LEMD1
